# regulation of transport

Organism: Sus scrofa
Source: Gene Ontology annotations
Aspect: biological process
Further genes annotated only to more specific terms: 783
Evidence codes: IEA electronic annotation

Any process that modulates the frequency, rate or extent of the directed movement of substances (such as macromolecules, small molecules, ions) into, out of or within a cell, or between cells, by means of some agent such as a transporter or pore.

Genes annotated directly: involved in, IEA (20):
MAPK3 ITGB3 BAK1 STXBP4 EIPR1 EGF INPP5K CHD7 GSG1L CRHR1 KISS1R PINK1 VPS35 SPHK1 KCNQ1 NEDD4L LEPR ABL1 PPARG SPHK2

Identifier: GO:0051049
Parent terms: is a regulation of localization
Regulates: regulates transport
Child terms with annotated genes: regulation of phosphate transport (2); regulation of endocytosis (155); regulation of nucleobase-containing compound transport (9); regulation of lipid transport (76); regulation of intracellular transport (135); regulation of organic acid transport (20); regulation of transmembrane transport (136); regulation of monoatomic ion transport (155); regulation of secretion (301); positive regulation of transport (403); negative regulation of transport (164); regulation of protein transport (211); regulation of neurotransmitter transport (38); regulation of norepinephrine uptake (2); regulation of amine transport (13); regulation of vesicle-mediated transport (224); regulation of peptide transport (93); regulation of transepithelial transport (2); regulation of transport across blood-brain barrier (1); regulation of mitochondrial outer membrane permeabilization involved in apoptotic signaling pathway (11); regulation of synaptic vesicle transport (2); regulation of synaptic vesicle recycling (8)
